# pigment granule localization

Organism: Danio rerio
Source: Gene Ontology annotations
Aspect: biological process
Evidence codes: IMP mutant phenotype

Any process in which a pigment granule is transported to, and/or maintained in, a specific location within the cell.

Genes annotated directly (1):
- nsfa (N-ethylmaleimide-sensitive factor a): acts upstream of or within, IMP PMID:16581508

Further genes annotated to more specific terms (25):
prickle2b bloc1s6 mkks cfap418 mchr2b cep131 bbs5 inpp5b ocrl kcnj13 mlpha inpp5e adcy5 rab11a bbip1 smtlb rab3ip bbs4 ift122 adcy3a arl6 bbs2 ippk zgc:91968 ttc8

Identifier: GO:0051875
Synonyms: pigment granule localisation
Parent terms: is a vesicle localization; part of cellular pigmentation
Child terms with annotated genes: melanosome localization (22); pigment granule transport (19); establishment of pigment granule localization (22)
